caveola (GO:0005901)
Danio rerio, FishEnrichr library GO Cellular Component 2018

Set type: genes annotated to a Gene Ontology cellular component

Genes (12):
- cav1 (caveolin 1)
- cav2 (caveolin 2)
- cav3 (caveolin 3)
- cav4a (caveolin 4a)
- cav4b (caveolin 4b)
- cavin1a (caveolae associated protein 1a)
- cavin1b (caveolae associated protein 1b)
- cavin2b (caveolae associated protein 2b)
- cavin4a (caveolae associated protein 4a)
- popdc1 (popeye domain cAMP effector 1)
- smpd2a (sphingomyelin phosphodiesterase 2a)
- smpd2b (sphingomyelin phosphodiesterase 2b)
